microRNA set: regulation of CD8-positive, alpha-beta T cell differentiation (GO:0043376)
Species: Mus musculus
Database: miEAA, GO Annotations indirect mature

microRNAs (7):
mmu-miR-329-3p, mmu-miR-362-3p, mmu-miR-466f-3p, mmu-miR-466i-3p, mmu-miR-466q, mmu-miR-467f, mmu-miR-669f-3p
